# Taile Morphology

Organism: Homo sapiens
Source: Enrichr library Enrichr Users Contributed Lists 2020
Set type: gene lists contributed by users
Resource: https://maayanlab.cloud/Enrichr

Genes (129):
- ALOX12 (arachidonate 12-lipoxygenase, 12S type)
- AP5B1 (adaptor related protein complex 5 subunit beta 1)
- ARCN1 (archain 1 coat protein complex I subunit delta)
- ASAH1 (N-acylsphingosine amidohydrolase 1)
- ASGR1 (asialoglycoprotein receptor 1)
- ASGR2 (asialoglycoprotein receptor 2)
- ATP10A (ATPase phospholipid transporting 10A (putative))
- BCL6B (BCL6B transcription repressor)
- BTNL2 (butyrophilin like 2)
- CELSR2 (cadherin EGF LAG seven-pass G-type receptor 2)
- CFAP61 (cilia and flagella associated protein 61)
- CLEC10A (C-type lectin domain containing 10A)
- CLEC16A (C-type lectin domain containing 16A)
- COLEC12 (collectin subfamily member 12)
- COPS7B (COP9 signalosome subunit 7B)
- CPLX1 (complexin 1)
- CPNE6 (copine 6)
- CRADD (CARD and death domain containing adaptor protein)
- CRB2 (crumbs cell polarity complex component 2)
- CREB3 (cAMP responsive element binding protein 3)
- CRNKL1 (crooked neck pre-mRNA splicing factor 1)
- DCAF11 (DDB1 and CUL4 associated factor 11)
- DIS3L2 (DIS3 like 3'-5' exoribonuclease 2)
- DLL3 (delta like canonical Notch ligand 3)
- DSC1 (desmocollin 1)
- DSC2 (desmocollin 2)
- DYRK1B (dual specificity tyrosine phosphorylation regulated kinase 1B)
- EHBP1L1 (EH domain binding protein 1 like 1)
- EMC9 (ER membrane protein complex subunit 9)
- EVI2B (ecotropic viral integration site 2B)
- FAM221B (family with sequence similarity 221 member B)
- FAM89B (family with sequence similarity 89 member B)
- FAT2 (FAT atypical cadherin 2)
- FBL (fibrillarin rRNA 2'-O-methyltransferase)
- FITM1 (fat storage inducing transmembrane protein 1)
- FRG1 (FSHD region gene 1)
- GAK (cyclin G associated kinase)
- GBA2 (glucosylceramidase beta 2)
- GJA3 (gap junction protein alpha 3)
- GJB2 (gap junction protein beta 2)
- GJB6 (gap junction protein beta 6)
- GMFG (glia maturation factor gamma)
- GRID2IP (Grid2 interacting protein)
- HINT2 (histidine triad nucleotide binding protein 2)
- HLA-DRA (major histocompatibility complex, class II, DR alpha)
- HSPBAP1 (HSPB1 associated protein 1)
- IFT46 (intraflagellar transport 46)
- IPO4 (importin 4)
- IRF9 (interferon regulatory factor 9)
- KAT5 (lysine acetyltransferase 5)
- KCNK7 (potassium two pore domain channel subfamily K member 7)
- KDELR2 (KDEL endoplasmic reticulum protein retention receptor 2)
- KL (klotho)
- LEMD3 (LEM domain containing 3)
- LHX2 (LIM homeobox 2)
- LRFN1 (leucine rich repeat and fibronectin type III domain containing 1)
- LTBP3 (latent transforming growth factor beta binding protein 3)
- MAGI1 (membrane associated guanylate kinase, WW and PDZ domain containing 1)
- MAP3K11 (mitogen-activated protein kinase kinase kinase 11)
- MED29 (mediator complex subunit 29)
- MIR195 (microRNA 195)
- MIR497 (microRNA 497)
- MSMP (microseminoprotein, prostate associated)
- MSRB3 (methionine sulfoxide reductase B3)
- MSX1 (msh homeobox 1)
- MYBPHL (myosin binding protein H like)
- NAA20 (N-alpha-acetyltransferase 20, NatB catalytic subunit)
- NEK6 (NIMA related kinase 6)
- NF1 (neurofibromin 1)
- NPR2 (natriuretic peptide receptor 2)
- NRL (neural retina leucine zipper)
- OMG (oligodendrocyte myelin glycoprotein)
- OR4Q3 (olfactory receptor family 4 subfamily Q member 3)
- OVOL1 (ovo like transcriptional repressor 1)
- PAF1 (PAF1 component of Paf1/RNA polymerase II complex)
- PCK2 (phosphoenolpyruvate carboxykinase 2, mitochondrial)
- PCM1 (pericentriolar material 1)
- PCNX3 (pecanex 3)
- PDE6D (phosphodiesterase 6D)
- PHLDB1 (pleckstrin homology like domain family B member 1)
- PLEKHG2 (pleckstrin homology and RhoGEF domain containing G2)
- PRM3 (protamine 3)
- PSMA5 (proteasome 20S subunit alpha 5)
- PSME1 (proteasome activator subunit 1)
- PSME2 (proteasome activator subunit 2)
- PSRC1 (proline and serine rich coiled-coil 1)
- PTMA (prothymosin alpha)
- RAB6B (RAB6B, member RAS oncogene family)
- REC8 (REC8 meiotic cohesin complex component)
- RELA (RELA proto-oncogene, NF-kB subunit)
- RGP1 (RGP1 partner of RAB6A GEF complex)
- RIN2 (Ras and Rab interactor 2)
- RNASEH2C (ribonuclease H2 subunit C)
- RNASEK (ribonuclease K)
- RPH3A (rabphilin 3A)
- RPS16 (ribosomal protein S16)
- SAMD4B (sterile alpha motif domain containing 4B)
- SIPA1 (signal-induced proliferation-associated 1)
- SLC16A11 (solute carrier family 16 member 11)
- SLC16A13 (solute carrier family 16 member 13)
- SLC36A1 (solute carrier family 36 member 1)
- SLC8B1 (solute carrier family 8 member B1)
- SOCS2 (suppressor of cytokine signaling 2)
- SORT1 (sortilin 1)
- SPAG8 (sperm associated antigen 8)
- SRPRB (SRP receptor subunit beta)
- STARD13 (StAR related lipid transfer domain containing 13)
- SUPT5H (SPT5 homolog, DSIF elongation factor subunit)
- TF (transferrin)
- THOC1 (THO complex subunit 1)
- THSD7B (thrombospondin type 1 domain containing 7B)
- TIMM50 (translocase of inner mitochondrial membrane 50)
- TLN1 (talin 1)
- TMEM25 (transmembrane protein 25)
- TMEM8B (transmembrane protein 8B)
- TNFSF15 (TNF superfamily member 15)
- TPCN1 (two pore segment channel 1)
- TPM2 (tropomyosin 2)
- TSSK4 (testis specific serine kinase 4)
- TTC36 (tetratricopeptide repeat domain 36)
- TTLL5 (tubulin tyrosine ligase like 5)
- TTN (titin)
- UBE4A (ubiquitination factor E4A)
- USP14 (ubiquitin specific peptidase 14)
- ZDHHC4 (zDHHC palmitoyltransferase 4)
- ZFP36 (ZFP36 zinc finger CCCH-type)
- ZMYM2 (zinc finger MYM-type containing 2)
- ZNF12 (zinc finger protein 12)
- ZNF644 (zinc finger protein 644)
